type I interferon production
Homo sapiens, miEAA, miRPathDB GO Biological process mature

microRNAs (12):
- hsa-miR-296-5p
- hsa-miR-3927-5p
- hsa-miR-146a-5p
- hsa-miR-34a-5p
- hsa-miR-149-5p
- hsa-miR-199a-5p
- hsa-miR-140-5p
- hsa-miR-331-3p
- hsa-miR-21-5p
- hsa-miR-574-3p
- hsa-miR-586
- hsa-miR-624-3p
